MP_ABNORMAL_PANETH_CELL_MORPHOLOGY
Mus musculus, MSigDB 2026.2.Mm, Mammalian Phenotype Ontology

any structural anomaly of the large secretory cells containing coarse granules found at the base of the crypts of Lieberkuhn in the small intestine

Exact source: MP:0004843

Members (18):
- Fzd5 (frizzled class receptor 5)
- Atg16l1 (autophagy related 16 like 1)
- Agr2 (anterior gradient 2)
- Yipf6 (Yip1 domain family, member 6)
- Hprt1 (hypoxanthine phosphoribosyltransferase 1)
- Mex3a (mex3 RNA binding family member A)
- Fen1 (flap structure specific endonuclease 1)
- Lpo (lactoperoxidase)
- Spdef (SAM pointed domain containing ets transcription factor)
- Tvp23b (trans-golgi network vesicle protein 23B)
- Usp22 (ubiquitin specific peptidase 22)
- Myc (Myc proto-oncogene, bHLH transcription factor)
- Htr2a (5-hydroxytryptamine (serotonin) receptor 2A)
- Sec23b (SEC23 homolog B, COPII coat complex component)
- Nrip1 (nuclear receptor interacting protein 1)
- Cbfa2t2 (CBFA2/RUNX1 translocation partner 2)
- Rnase4 (ribonuclease, RNase A family 4)
- Foxl1 (forkhead box L1)
